microRNA set: rno04310 Wnt signaling pathway
Species: Rattus norvegicus
Database: miEAA, miRWalk Pathways mature

microRNAs (16):
rno-let-7a-5p, rno-miR-146a-5p, rno-miR-15a-5p, rno-miR-16-5p, rno-miR-18a-5p, rno-miR-23b-3p, rno-miR-29a-3p, rno-miR-30a-5p, rno-miR-30b-5p, rno-miR-30c-5p, rno-miR-30d-5p, rno-miR-30e-5p, rno-miR-322-5p, rno-miR-494-3p, rno-miR-499-5p, rno-miR-98-5p
